Organism: Aspergillus nidulans FGSC A4
Source: Gene Ontology annotations
Aspect: biological process
Evidence codes: IBA biological aspect of ancestor; IEA electronic annotation

Genes annotated directly (1):
- ANIA_01762 (LAMTOR1/MEH1 family protein): involved in, IBA; IEA

GO term: regulation of receptor recycling
Any process that modulates the frequency, rate, or extent of receptor recycling.
Identifier: GO:0001919
Parent terms: is a regulation of signaling; is a regulation of macromolecule metabolic process
Regulates: regulates receptor recycling
